GO term: keratinization
Species: Gallus gallus
Database: Gene Ontology annotations
Description: The process in which the cytoplasm of the outermost cells of the vertebrate epidermis is replaced by keratin. Keratinization occurs in the stratum corneum, feathers, hair, claws, nails, hooves, and horns.
Identifier: GO:0031424
Parent terms: is a multicellular organismal process; part of keratinocyte differentiation
Child terms with annotated genes: cornification (1)
Aspect: biological process
Evidence codes: IBA biological aspect of ancestor

Genes annotated directly: involved in, IBA (14):
- KRT7 (keratin 7)
- KRT80 (keratin 80)
- KRT75 (keratin 75)
- KRT75L2 (KRT75L1 keratin, type II cytoskeletal 75-like 2)
- LOC768978 (keratin, type II cytoskeletal 73-like)
- KRT6A (keratin 6A)
- LOC112529929 (keratin, type II cytoskeletal 4-like)
- A0A8V0ZYG9
- KRT75L4 (keratin, type II cytoskeletal 75-like 4)
- KRT5 (keratin 5)
- KRT3 (keratin 3)
- LOC431300 (keratin, type II cytoskeletal 79-like)
- KRT75L1 (keratin, type II cytoskeletal 75-like 1)
- LOC107055419 (keratin, type II cytoskeletal 7-like)

Further genes annotated to more specific terms (1):
- CERS3 (ceramide synthase 3)
